# Oxazolyl methylthiothiazole derivative 1

Organism: Homo sapiens
Source: DGIdb

Targets (8):
- CDK7 (cyclin dependent kinase 7): TTD
- CDK9 (cyclin dependent kinase 9): TTD
- CDK6 (cyclin dependent kinase 6): TTD
- CDK2 (cyclin dependent kinase 2): TTD
- HDAC9 (histone deacetylase 9): TTD
- CDK4 (cyclin dependent kinase 4): TTD
- CDK1 (cyclin dependent kinase 1): TTD
- CDK3 (cyclin dependent kinase 3): TTD
